Organism: Rattus norvegicus
Source: Rat Genome Database disease ontology annotations
Evidence codes: ISO sequence orthology

Genes annotated directly (1):
- Dag1 (dystroglycan 1): ISO from OMIM; ISO from ClinVar PMID:21388311

Disease: congenital muscular dystrophy-dystroglycanopathy type A9
A congenital muscular dystrophy-dystroglycanopathy type A that has material basis in homozygous or compound heterozygous mutation in DAG1 on 3p21.31.
Identifier: DOID:0111232
Synonyms: congenital muscular dystrophy-dystroglycanopathy with brain and eye anomalies type A9; MDDGA9; Muscular Dystrophy-Dystroglycanopathy (congenital with brain and eye anomalies), type A, 9; WALKER-WARBURG SYNDROME OR MUSCLE-EYE BRAIN DISEASE, DAG1-RELATED
Parent terms: is a congenital muscular dystrophy-dystroglycanopathy type A
